Organism: Homo sapiens
Source: Harmonizome dataset CCLE Cell Line Gene Mutation Profiles
Set type: cell line
Association: gene-cell line associations by mutation of gene in cell line
Measurement: gene mutation by hybrid capture sequencing

Genes (77):
- CHD5 (chromodomain helicase DNA binding protein 5)
- TRPS1 (transcriptional repressor GATA binding 1)
- EP300 (EP300 lysine acetyltransferase)
- MAML3 (mastermind like transcriptional coactivator 3)
- EPHA8 (EPH receptor A8)
- CSMD3 (CUB and Sushi multiple domains 3)
- HNF1A (HNF1 homeobox A)
- MECOM (MDS1 and EVI1 complex locus)
- TAF1L (TATA-box binding protein associated factor 1 like)
- CDK4 (cyclin dependent kinase 4)
- CDK11B (cyclin dependent kinase 11B)
- CREB3L2 (cAMP responsive element binding protein 3 like 2)
- STK10 (serine/threonine kinase 10)
- MRE11 (MRE11 double strand break repair nuclease)
- IGF1R (insulin like growth factor 1 receptor)
- ALPK1 (alpha kinase 1)
- BRAF (B-Raf proto-oncogene, serine/threonine kinase)
- REM1 (RRAD and GEM like GTPase 1)
- SPEN (spen family transcriptional repressor)
- AKAP9 (A-kinase anchoring protein 9)
- OBSCN (obscurin, cytoskeletal calmodulin and titin-interacting RhoGEF)
- NCAM1 (neural cell adhesion molecule 1)
- HSPB8 (heat shock protein family B (small) member 8)
- CNBP (CCHC-type zinc finger nucleic acid binding protein)
- LRP1B (LDL receptor related protein 1B)
- ETV1 (ETS variant transcription factor 1)
- HIPK3 (homeodomain interacting protein kinase 3)
- ALPK2 (alpha kinase 2)
- NSD2 (nuclear receptor binding SET domain protein 2)
- PRKDC (protein kinase, DNA-activated, catalytic subunit)
- CEP43 (centrosomal protein 43)
- VEGFC (vascular endothelial growth factor C)
- ADAM28 (ADAM metallopeptidase domain 28)
- NPR1 (natriuretic peptide receptor 1)
- MAP3K20 (mitogen-activated protein kinase kinase kinase 20)
- BMPR1A (bone morphogenetic protein receptor type 1A)
- CDK14 (cyclin dependent kinase 14)
- LRRK2 (leucine rich repeat kinase 2)
- STK31 (serine/threonine kinase 31)
- HDAC4 (histone deacetylase 4)
- ILK (integrin linked kinase)
- TP53 (tumor protein p53)
- ADAMTS19 (ADAM metallopeptidase with thrombospondin type 1 motif 19)
- LRRC7 (leucine rich repeat containing 7)
- ITPR2 (inositol 1,4,5-trisphosphate receptor type 2)
- ATP13A5 (ATPase 13A5)
- NEK3 (NIMA related kinase 3)
- KCNH2 (potassium voltage-gated channel subfamily H member 2)
- FLI1 (Fli-1 proto-oncogene, ETS transcription factor)
- AKAP12 (A-kinase anchoring protein 12)
- DDR2 (discoidin domain receptor tyrosine kinase 2)
- BCL3 (BCL3 transcription coactivator)
- PIK3C2G (phosphatidylinositol-4-phosphate 3-kinase catalytic subunit type 2 gamma)
- NEK9 (NIMA related kinase 9)
- RPS6KB1 (ribosomal protein S6 kinase B1)
- HEPH (hephaestin)
- GRIA3 (glutamate ionotropic receptor AMPA type subunit 3)
- ESS2 (ess-2 spliceosome associated protein)
- PRKD3 (protein kinase D3)
- CDK10 (cyclin dependent kinase 10)
- NFIA (nuclear factor I A)
- TET1 (tet methylcytosine dioxygenase 1)
- PRRX1 (paired related homeobox 1)
- GUCY2C (guanylate cyclase 2C)
- TTN (titin)
- EPHA6 (EPH receptor A6)
- CTBP2 (C-terminal binding protein 2)
- TP63 (tumor protein p63)
- RELA (RELA proto-oncogene, NF-kB subunit)
- DDX6 (DEAD-box helicase 6)
- CPNE5 (copine 5)
- FN1 (fibronectin 1)
- RECQL4 (RecQ like helicase 4)
- ADAM17 (ADAM metallopeptidase domain 17)
- ROS1 (ROS proto-oncogene 1, receptor tyrosine kinase)
- BRCA2 (BRCA2 DNA repair associated)
- EIF2AK1 (eukaryotic translation initiation factor 2 alpha kinase 1)

Gene list: COLO818
